Organism: Homo sapiens
Source: KEA3, The Kinase Library library
Content: substrates predicted from peptide-array kinase motifs

Predicted substrates (59):
SASH3 ABL1 ZNF513 TIAM1 PRRC2C GPRC5A ABI1 NEDD4L TMOD3 CAPN1 BRD2 NECTIN1 PPP1R8 CD19 HAUS7 IFNAR2 EEF2K OSTF1 AMPD2 PGRMC2 ALKBH5 CBL CHD3 CHGB FRS2
AP3B1 MAP2 ZDHHC8 WIPF2 ATRX DDX39A ZC3H13 RBM6 FUNDC1 TP53BP2 CTNND1 SEC23B SCAMP3 MCM2 RIOK2 OTUD5 TLE3 DNAJA1 TTN BAIAP2 BAP1 EPS15 IRF4 ENO1 PGRMC1
RP2 TJP1 SLC9A1 FCHSD2 CDC25A TNK2 SUGP1 ARVCF PHF14

Kinase: PDHK3
